GO0019898 extrinsic to membrane
Mus musculus, miEAA, miRWalk GO mature

microRNAs (25):
mmu-let-7b-5p, mmu-miR-106a-5p, mmu-miR-106b-5p, mmu-miR-10a-5p, mmu-miR-136-5p, mmu-miR-149-5p, mmu-miR-17-5p, mmu-miR-181a-5p, mmu-miR-19b-3p, mmu-miR-20b-5p, mmu-miR-21a-5p, mmu-miR-221-3p, mmu-miR-24-3p, mmu-miR-297a-5p, mmu-miR-29b-3p, mmu-miR-301b-3p, mmu-miR-30e-5p, mmu-miR-324-3p, mmu-miR-340-5p, mmu-miR-34b-5p, mmu-miR-541-5p, mmu-miR-758-3p, mmu-miR-7b-5p, mmu-miR-9-5p, mmu-miR-92a-3p
